microRNA set: Ndst1
Species: Mus musculus
Database: miEAA, miRTarBase mature

microRNAs (2):
mmu-miR-340-5p, mmu-miR-7b-5p
